# abnormal pericardial cavity morphology

Organism: Mus musculus (genes given as human orthologs)
Source: Harmonizome dataset MPO Gene-Phenotype Associations
Set type: phenotype
Association: gene-phenotype associations from phenotyping studies of knockout mice
Measurement: association by various assays depending on phenotype

any structural anomaly of the anatomical body cavity in which the heart lies; the pericardial cavity forms in the lateral plate mesoderm above the buccopharyngeal membrane, as part of the early intraembryonic coelom, and is initially continuous with the two early pleural cavities (Mammalian Phenotype Ontology, MP_0012501)

Genes (44):
- ANKRD17 (ankyrin repeat domain 17)
- TMSB4X (thymosin beta 4 X-linked)
- PTPRJ (protein tyrosine phosphatase receptor type J)
- CXADR (CXADR cell adhesion molecule)
- TGFBR1 (transforming growth factor beta receptor 1)
- TGFBR2 (transforming growth factor beta receptor 2)
- WT1 (WT1 transcription factor)
- TBXT (T-box transcription factor T)
- CCM2 (CCM2 scaffold protein)
- JUP (junction plakoglobin)
- HOPX (HOP homeobox)
- HEG1 (heart development protein with EGF like domains 1)
- MUS81 (MUS81 structure-specific endonuclease subunit)
- DLL4 (delta like canonical Notch ligand 4)
- CBFB (core-binding factor subunit beta)
- FOXH1 (forkhead box H1)
- TCF21 (transcription factor 21)
- WASF2 (WASP family member 2)
- LATS2 (large tumor suppressor kinase 2)
- PKP2 (plakophilin 2)
- F2R (coagulation factor II thrombin receptor)
- RTEL1 (regulator of telomere elongation helicase 1)
- GYS1 (glycogen synthase 1)
- BRAF (B-Raf proto-oncogene, serine/threonine kinase)
- ITGB8 (integrin subunit beta 8)
- FLT4 (fms related receptor tyrosine kinase 4)
- TDG (thymine DNA glycosylase)
- PKD1 (polycystin 1, transient receptor potential channel interacting)
- RXRA (retinoid X receptor alpha)
- HIF1A (hypoxia inducible factor 1 subunit alpha)
- F2 (coagulation factor II, thrombin)
- RUNX1 (RUNX family transcription factor 1)
- HHEX (hematopoietically expressed homeobox)
- GAB1 (GRB2 associated binding protein 1)
- HSPG2 (heparan sulfate proteoglycan 2)
- CASP8 (caspase 8)
- POR (cytochrome p450 oxidoreductase)
- VCL (vinculin)
- LPAR4 (lysophosphatidic acid receptor 4)
- HAND1 (heart and neural crest derivatives expressed 1)
- RHEB (Ras homolog, mTORC1 binding)
- XIAP (X-linked inhibitor of apoptosis)
- FBN1 (fibrillin 1)
- NACA (nascent polypeptide associated complex subunit alpha)

Link: http://www.informatics.jax.org/searches/Phat.cgi?id=MP:0012501
